X-linked nephrogenic diabetes insipidus
Xenopus tropicalis, Alliance of Genome Resources disease annotations

A nephrogenic diabetes insipidus that is characterized by the inability of the renal collecting ducts to absorb water in response to antidiuretic hormone and that has material basis in a mutation in the gene encoding the vasopressin V2 receptor (AVPR2) on chromosome Xq28.

Identifier: DOID:0081060
Synonyms: NDI1; Nephrogenic Diabetes Insipidus 1; nephrogenic diabetes insipidus type 1; nephrogenic diabetes insipidus, type I; X-linked nephrogenic diabetes insipidus 1; XNDI
Parent terms: is a X-linked recessive disease; is a nephrogenic diabetes insipidus
Evidence codes: IEA electronic annotation

Associated genes (1):
- avpr2 (arginine vasopressin receptor 2): implicated via orthology, IEA based on AVPR2 (Hsa), Avpr2 (Mmu)
